GO term: acetylcholine binding
Species: Sus scrofa
Database: Gene Ontology annotations
Description: Binding to acetylcholine, an acetic acid ester of the organic base choline that functions as a neurotransmitter, released at the synapses of parasympathetic nerves and at neuromuscular junctions.
Identifier: GO:0042166
Parent terms: is a cation binding
Aspect: molecular function
Evidence codes: IEA electronic annotation; ISS sequence or structural similarity

Genes annotated directly (5):
- CHRM3 (cholinergic receptor muscarinic 3): enables, ISS
- CHRNA1 (cholinergic receptor nicotinic alpha 1 subunit): contributes to, IEA
- CHRNB1 (cholinergic receptor nicotinic beta 1 subunit): enables, IEA
- CHRNB2 (cholinergic receptor nicotinic beta 2 subunit): enables, IEA
- CHRND (cholinergic receptor nicotinic delta subunit): contributes to, IEA
